REPS1 (Homo sapiens): relations recorded in curated interaction databases

REPS1 interacts with AAK1 (IntAct/BioGRID) [PMID 28514442, 33961781, 36736316]; ABL1 (BioGRID) [PMID 19380743]; AHCY (IntAct) [PMID 28877994]; AKT1 (BioGRID) [PMID 34941261]; AMPH (BioGRID) [PMID 20946875]; ANKRD1 (IntAct/BioGRID) [PMID 23414517]; AP1B1 (BioGRID) [PMID 33961781]; AP2A1 (IntAct/BioGRID) [PMID 28514442]; AP2A2 (IntAct/BioGRID) [PMID 28514442]; AP2B1 (BioGRID) [PMID 33961781, 34079125, 35271311]; AP2M1 (IntAct/BioGRID) [PMID 19380743, 24189400, 26186194, 28514442, 33961781]; AP2S1 (IntAct/BioGRID) [PMID 28514442, 33961781]; ARHGAP18 (BioGRID) [PMID 35271311]; ARHGAP26 (BioGRID) [PMID 32203420]; ARHGEF7 (BioGRID) [PMID 35271311]; ATF4 (BioGRID) [PMID 21988832]; BMP2K (IntAct/BioGRID) [PMID 28514442, 33961781, 36736316]; C10orf88 (BioGRID) [PMID 33961781]; C9orf78 (BioGRID) [PMID 35241646]; CAPZB (BioGRID) [PMID 35271311]; CASS4 (IntAct) [PMID 31413325]; CCNF (BioGRID) [PMID 36114006]; CFTR (IntAct/BioGRID) [PMID 17110338, 36012204]; CLINT1 (IntAct/BioGRID) [PMID 28514442, 33961781]; CLTA (BioGRID) [PMID 35271311].
REPS1 interacts with CLTC (IntAct/BioGRID) [PMID 26496610]; COL8A1 (BioGRID) [PMID 33961781]; COMMD3 (IntAct/BioGRID) [PMID 30833792]; CRK (HPRD) [PMID 9395447]; CTTN (IntAct) [PMID 28877994]; DAB2 (BioGRID) [PMID 33961781]; DNAJC6 (BioGRID) [PMID 33961781]; ENTHD1 (BioGRID) [PMID 33961781]; ESR1 (IntAct/BioGRID) [PMID 31527615]; EZR (BioGRID) [PMID 34079125]; FAM131B (BioGRID) [PMID 28514442, 33961781]; FGFR1 (IntAct/BioGRID) [PMID 35384245]; FLNC (IntAct/BioGRID) [PMID 23414517]; GRB2 (HPRD) [PMID 9395447]; GTSE1 (IntAct/BioGRID) [PMID 26496610]; HDLBP (BioGRID) [PMID 36244648]; HIP1R (IntAct/BioGRID) [PMID 28514442, 33961781]; HSF1 (HPRD) [PMID 12621024]; ITFG1 (BioGRID) [PMID 25437307]; ITSN1 (IntAct/BioGRID) [PMID 20946875, 35914814]; ITSN2 (BioGRID) [PMID 22558309]; KCNK3 (IntAct) [PMID 36012204]; L1TD1 (IntAct) [PMID 25702638]; LDHA (BioGRID) [PMID 35271311]; LDHB (BioGRID) [PMID 35271311].
REPS1 interacts with LIMS1 (BioGRID) [PMID 26186194]; LRFN4 (BioGRID) [PMID 26186194]; LRRK2 (IntAct) [PMID 31046837]; LSR (IntAct/BioGRID) [PMID 28514442, 33961781]; MAB21L2 (IntAct/BioGRID) [PMID 30833792]; MAPRE1 (BioGRID) [PMID 35271311]; MARCKS (BioGRID) [PMID 34079125]; MED14 (BioGRID) [PMID 35271311]; MED19 (BioGRID) [PMID 35271311]; MED9 (BioGRID) [PMID 35271311]; MIF (BioGRID) [PMID 35271311]; MYO6 (IntAct/BioGRID) [PMID 28514442, 33961781]; MZT1 (IntAct/BioGRID) [PMID 23414517]; NAA40 (BioGRID) [PMID 33916271]; NAPA (IntAct) [PMID 28877994]; NAPG (IntAct) [PMID 28877994]; NFKBIA (BioGRID) [PMID 32391793]; NTRK1 (BioGRID) [PMID 25921289]; NUCKS1 (BioGRID) [PMID 35831314]; NUMB (IntAct) [PMID 23211419]; PHGDH (IntAct) [PMID 28877994]; PIN1 (BioGRID) [PMID 16055720]; PIP (BioGRID) [PMID 33961781]; PLEKHA7 (IntAct) [PMID 28877994]; PML (BioGRID) [PMID 34795231].
REPS1 interacts with PNMA1 (IntAct/BioGRID) [PMID 28514442, 33961781]; PNMA2 (IntAct/BioGRID) [PMID 28514442, 33961781]; PRKN (BioGRID) [PMID 35256949]; RAB11FIP2 (BioGRID) [PMID 12364336]; RAF1 (BioGRID) [PMID 36244648]; RALA (HPRD) [PMID 7623849, 9422736]; RALB (HPRD) [PMID 9422736]; RALBP1 (IntAct/BioGRID/HPRD) [PMID 9395447, 23414517, 26344197, 28514442, 31980649, 32203420 and 2 more]; REPS2 (IntAct/BioGRID/HPRD) [PMID 9422736, 28514442, 33961781]; RNF6 (BioGRID) [PMID 27684187]; RNPS1 (BioGRID) [PMID 33961781]; RPN1 (IntAct) [PMID 28877994]; RPRD1B (IntAct) [PMID 28877994]; RPSA (IntAct) [PMID 28877994]; RRBP1 (IntAct) [PMID 28877994]; RSPRY1 (IntAct) [PMID 28877994]; RUNDC3A (IntAct/BioGRID) [PMID 28514442, 33961781]; RXRA (BioGRID) [PMID 27684187]; SAFB (IntAct) [PMID 28877994]; SBDS (BioGRID) [PMID 35271311]; SDC4 (IntAct) [PMID 28877994]; SEC13 (IntAct) [PMID 28877994]; SEC23A (IntAct) [PMID 28877994]; SEC23B (IntAct) [PMID 28877994]; SEC24C (IntAct) [PMID 28877994].
REPS1 interacts with SEH1L (IntAct) [PMID 28877994]; SEMA7A (IntAct) [PMID 28877994]; SEPHS1 (IntAct) [PMID 28877994]; SEPTIN2 (IntAct) [PMID 28877994]; SEPTIN7 (IntAct) [PMID 28877994]; SERPINH1 (IntAct) [PMID 28877994]; SET (IntAct) [PMID 28877994]; SETD1A (IntAct) [PMID 28877994]; SF1 (IntAct) [PMID 28877994]; SFPQ (IntAct) [PMID 28877994]; SGF29 (IntAct/BioGRID) [PMID 26186194, 28514442, 28877994, 33961781]; SGIP1 (BioGRID) [PMID 20946875]; SGTA (IntAct) [PMID 28877994]; SH3GL1 (IntAct) [PMID 28877994]; SH3KBP1 (IntAct) [PMID 28877994]; SHKBP1 (IntAct) [PMID 28877994]; SIPA1L3 (IntAct) [PMID 28877994]; SLBP (IntAct) [PMID 28877994]; SLC25A41 (IntAct/BioGRID) [PMID 26186194, 28514442, 33961781]; SMN1 (IntAct) [PMID 28877994]; SMN2 (IntAct) [PMID 28877994]; SMTN (IntAct) [PMID 28877994]; SNRNP70 (IntAct) [PMID 28877994]; SNW1 (IntAct) [PMID 28877994]; SNX9 (IntAct) [PMID 28877994].
REPS1 interacts with SORBS1 (IntAct) [PMID 28877994]; SORBS2 (IntAct) [PMID 28877994]; SPINT1 (IntAct) [PMID 28877994]; SPTAN1 (IntAct) [PMID 28877994]; SPTBN1 (IntAct) [PMID 28877994]; SQSTM1 (IntAct) [PMID 28877994]; SRC (IntAct) [PMID 28877994]; SRRM2 (IntAct) [PMID 28877994]; SRRT (IntAct) [PMID 28877994]; SRSF1 (BioGRID) [PMID 35831314]; SSR1 (IntAct) [PMID 28877994]; STAMBP (BioGRID) [PMID 33961781]; STAMBPL1 (IntAct/BioGRID) [PMID 28514442, 33961781]; STOML2 (IntAct) [PMID 28877994]; STON2 (IntAct) [PMID 18200045, 28877994]; STX11 (IntAct/BioGRID) [PMID 28514442, 33961781]; TGIF2LY (BioGRID) [PMID 33961781]; TIPARP (BioGRID) [PMID 35439318]; TM9SF1 (HPRD) [PMID 12364336]; TOP3B (BioGRID) [PMID 35748872]; TRAPPC2 (IntAct/BioGRID) [PMID 23414517]; TRAPPC2B (BioGRID) [PMID 23414517]; TRAPPC2L (IntAct/BioGRID) [PMID 25416956, 33961781]; TRIM11 (IntAct/BioGRID) [PMID 28514442]; TRIM67 (BioGRID) [PMID 36215168].
REPS1 interacts with VASP (BioGRID) [PMID 34079125]; WHAMMP3 (BioGRID) [PMID 33961781]; WNK3 (IntAct/BioGRID) [PMID 32707033]; WWC2 (BioGRID) [PMID 21988832]; ZDHHC5 (IntAct) [PMID 31402609]; ZRANB1 (BioGRID) [PMID 35944360].